microRNA set: Cell cycle
Species: Gallus gallus
Database: miEAA, KEGG mature

microRNAs (2):
gga-miR-221-3p, gga-miR-103-3p
